negative regulation of cytoplasmic translational initiation
Homo sapiens, Gene Ontology annotations

Any process that stops, prevents or reduces the frequency, rate or extent of cytoplasmic translational initiation.

Identifier: GO:1904689
Synonyms: down regulation of cytoplasmic translational initiation; down-regulation of cytoplasmic translational initiation; downregulation of cytoplasmic translational initiation
Parent terms: is a negative regulation of translational initiation; is a regulation of cytoplasmic translational initiation
Regulates: negatively regulates cytoplasmic translational initiation
Child terms with annotated genes: negative regulation of formation of translation preinitiation complex (4)
Aspect: biological process
Evidence codes: IDA direct assay

Genes annotated directly (1):
- HHEX (hematopoietically expressed homeobox): involved in, IDA PMID:12554669

Further genes annotated to more specific terms (4):
EPRS1, GAPDH, RPL13A, SYNCRIP
